Organism: Homo sapiens
Source: Harmonizome dataset HMDB Metabolites of Enzymes
Set type: metabolite
Association: protein-metabolite associations by manual literature curation
Measurement: association by literature curation

Genes (34):
- LIPC (lipase C, hepatic type)
- MOGAT2 (monoacylglycerol O-acyltransferase 2)
- PNLIPRP2 (pancreatic lipase related protein 2 (gene/pseudogene))
- CD36 (CD36 molecule (CD36 blood group))
- PNPLA3 (patatin like domain 3, 1-acylglycerol-3-phosphate O-acyltransferase)
- APOA5 (apolipoprotein A5)
- APOE (apolipoprotein E)
- APOA4 (apolipoprotein A4)
- SLC27A1 (solute carrier family 27 member 1)
- P4HB (prolyl 4-hydroxylase subunit beta)
- MOGAT1 (monoacylglycerol O-acyltransferase 1)
- PNLIPRP1 (pancreatic lipase related protein 1)
- CES1 (carboxylesterase 1)
- APOA1 (apolipoprotein A1)
- MTTP (microsomal triglyceride transfer protein)
- APOC3 (apolipoprotein C3)
- DGAT1 (diacylglycerol O-acyltransferase 1)
- LPL (lipoprotein lipase)
- LIPE (lipase E, hormone sensitive type)
- CPT1B (carnitine palmitoyltransferase 1B)
- CPT1A (carnitine palmitoyltransferase 1A)
- CEL (carboxyl ester lipase)
- MGLL (monoglyceride lipase)
- CETP (cholesteryl ester transfer protein)
- LIPF (lipase F, gastric type)
- PNLIP (pancreatic lipase)
- LIPG (lipase G, endothelial type)
- PNPLA4 (patatin like domain 4, phospholipase and triacylglycerol lipase)
- PLB1 (phospholipase B1)
- MOGAT3 (monoacylglycerol O-acyltransferase 3)
- LIPA (lipase A, lysosomal acid type)
- DGAT2 (diacylglycerol O-acyltransferase 2)
- CPT2 (carnitine palmitoyltransferase 2)
- APOB (apolipoprotein B)

Set: TG(20:1(11Z)/22:2(13Z,16Z)/20:4(5Z,8Z,11Z,14Z))
Link: http://www.hmdb.ca/metabolites/HMDB50688
